Organism: Gallus gallus
Source: Gene Ontology annotations
Aspect: cellular component
Evidence codes: IBA biological aspect of ancestor; IEA electronic annotation

Genes annotated directly (3):
- BOP1 (block of proliferation 1): part of, IBA; IEA
- PES1 (pescadillo ribosomal biogenesis factor 1): part of, IEA
- WDR12 (WD repeat domain 12): part of, IBA; IEA

Genes annotated directly: part of, IBA (10):
EBNA1BP2, MRTO4, DDX54, MAK16, RPF1, NSA2, ZNF622, FTSJ3, LOC107051197, RRS1

Further genes annotated to more specific terms (2):
CASP8, NOC2L

GO term: preribosome, large subunit precursor
A preribosomal complex consisting of 27SA, 27SB, and/or 7S pre-rRNA, 5S rRNA, ribosomal proteins including late-associating large subunit proteins, and associated proteins; a precursor of the eukaryotic cytoplasmic large ribosomal subunit.
Identifier: GO:0030687
Parent terms: is a preribosome
Child terms with annotated genes: Noc1p-Noc2p complex (2); Noc2p-Noc3p complex (1)
